Organism: Caenorhabditis elegans
Source: Alliance of Genome Resources disease annotations
Evidence codes: IEA electronic annotation; IMP mutant phenotype

Associated genes (16):
- C53A5.17 (tRNA (guanine(37)-N(1))-methyltransferase): implicated via orthology, IEA based on TRM5 (Sce)
- elac-2 (Zinc phosphodiesterase ELAC protein 2 homolog;ribonuclease Z): implicated via orthology, IEA based on TRZ1 (Sce)
- F11C1.1 (CHCH domain-containing protein): implicated via orthology, IEA based on MIA40 (Sce)
- F42H10.2 (coiled-coil-helix-coiled-coil-helix domain-containing protein): implicated via orthology, IEA based on MIA40 (Sce)
- gas-1 (putative NADH dehydrogenase): implicated, IMP (fc21) PMID:25744875; IMP (fc21) PMID:33640978
- lpd-5 (NADH dehydrogenase): implicated via orthology, IEA based on ND-18 (Dme), Ndufs4 (Mmu)
- nars-2 (Aminoacyl-transfer RNA synthetases class-II family profile domain-containing protein): implicated via orthology, IEA based on SLM5 (Sce)
- ndua-1 (NADH dehydrogenase): implicated via orthology, IEA based on Ndufa1 (Mmu)
- nduf-6 (putative NADH dehydrogenase): implicated via orthology, IEA based on Ndufs6 (Mmu)
- nduf-7 (putative NADH dehydrogenase): implicated via orthology, IEA based on ND-20 (Dme)
- nuo-1 (NADH dehydrogenase): implicated, IMP (ua1) PMID:14662656 | implicated via orthology, IEA based on ND-51 (Dme)
- nuo-5: implicated via orthology, IEA based on NDUFS1 (Hsa)
- slc-25A10: implicated via orthology, IEA based on DIC1 (Sce)
- wah-1 (Pyr_redox_2 domain-containing protein): implicated via orthology, IEA based on Aifm1 (Mmu)
- ZK616.2 (CHCH domain-containing protein): implicated via orthology, IEA based on MIA40 (Sce)
- ZK616.3 (CHCH domain-containing protein): implicated via orthology, IEA based on MIA40 (Sce)

Further genes annotated to more specific terms (27):
ndub-10 ndub-8 ndua-13 ndub-11 nuo-2 M04B2.4 C16A3.5 nuo-3 ndus-8 ndua-8 Y38F2AR.3 nuaf-5 Y116A8C.30 ndub-7 nduc-2 nduf-9 nuaf-6 ndua-12 ndub-3 nuaf-1 ndua-2 nduf-2.2 nuaf-3 nuo-4 B0035.15
nduv-2 acdh-13

Disease: mitochondrial complex I deficiency
A mitochondrial metabolism disease characterized by a wide range of manifestations including marked and often fatal lactic acidosis, cardiomyopathy, leukoencephalopathy, pure myopathy and hepatopathy with tubulopathy. Among the numerous clinical phenotypes observed are Leigh syndrome, Leber hereditary optic neuropathy and MELAS syndrome. It can have material basis in mutations in multiple different genes, both nuclear-encoded and mitochondrial-encoded.
Identifier: DOID:0060536
Synonyms: deficiency of mitochondrial NADH dehydrogenase component of complex I; isolated mitochondrial respiratory chain complex I deficiency; isolated NADH-coenzyme Q reductase deficiency; isolated NADH-CoQ reductase deficiency; isolated NADH-ubiquinone reductase deficiency; mitochondrial oxidative phosphorylation disorder
Parent terms: is a mitochondrial metabolism disease
Child terms with annotated genes: nuclear type mitochondrial complex I deficiency (34)
